Organism: Homo sapiens
Source: Comparative Toxicogenomics Database

Marker or mechanism genes (9):
- AGT (angiotensinogen): PMID 19258495, 29609002
- ANXA2 (annexin A2): PMID 21204247
- ATP7A (ATPase copper transporting alpha): PMID 20671235
- GATA2 (GATA binding protein 2): PMID 28569748
- KLF5 (KLF transcription factor 5): PMID 16224062
- MMP2 (matrix metallopeptidase 2): PMID 17964422
- MMP9 (matrix metallopeptidase 9): PMID 17964422
- S1PR1 (sphingosine-1-phosphate receptor 1): PMID 29609002
- SENP1 (SUMO specific peptidase 1): PMID 28569748

Disease: Neointima
Identifier: MESH:D058426
